Organism: Gallus gallus
Source: Gene Ontology annotations
Aspect: biological process
Evidence codes: IBA biological aspect of ancestor

Genes annotated directly (1):
- TMEM245 (transmembrane protein 245): involved in, IBA

GO term: autoinducer AI-2 transmembrane transport
The process in which (2R,4S)-2-methyltetrahydrofuran-2,3,3,4-tetrol (autoinducer AI-2) is transported across a membrane. AI-2 is produced by prokaryotes and is believed to play a role in quorum sensing.
Identifier: GO:1905887
Synonyms: (2R,4S)-2-methyltetrahydrofuran-2,3,3,4-tetrol transmembrane transport; AI-2 transmembrane transport; autoinducer 2 transmembrane transport
Parent terms: is a polyol transmembrane transport
